microRNA set: GO0001601 peptide yy receptor activity
Species: Homo sapiens
Database: miEAA, miRWalk GO mature

microRNAs (1):
- hsa-miR-335-5p
